Angiodysplasia
Homo sapiens, Harmonizome dataset DisGeNET Gene-Disease Associations

A vascular disease that is characterized as a small vascular malformation of the gut. (Human Disease Ontology, DOID_2494)

Link: https://www.disgenet.org/browser/0/1/0/C0085411
Set type: disease
Association: gene-disease associations curated from genetic association studies
Measurement: genetic association by data aggregation from genome-wide association and other genetic association studies

Genes (7):
VWF, ACVRL1, VEGFA, PTPRF, FGF2, TEK, HIF1A
